prostate calculus
Homo sapiens, Rat Genome Database disease ontology annotations

Identifier: DOID:13689
Synonyms: calculus of prostate; prostatic lithiasis; prostatic stone; stone of prostate
Parent terms: is a prostate disease; is a lower urinary tract calculus
Evidence codes: IEP expression pattern

Genes annotated directly (1):
- LTF (lactotransferrin): IEP PMID:19202053
